# isopeptidase activity

Organism: Homo sapiens
Source: Harmonizome dataset GO Molecular Function Annotations 2015
Set type: molecular function

Catalysis of the hydrolysis of an isopeptide bond. An isopeptide bond is an amide linkage between a carboxyl group of one amino acid and an amino group of another amino acid in which at least one of these groups is not on the a-carbon of one of the amino acids (for example, the link between an epsilon-amino group of a lysine molecule to a carboxyl group on a second amino acid is an isopeptide bond). (Gene Ontology, GO_0070122)

Genes (1):
USPL1

Link: http://amigo.geneontology.org/amigo/term/GO:0070122
